tRNA nucleoside ribose methylation (GO:0002128)
Mus musculus, miEAA, GO Annotations indirect mature

microRNAs (5):
- mmu-miR-185-5p
- mmu-miR-3473a
- mmu-miR-704
- mmu-miR-741-3p
- mmu-miR-882
